ELL (elongation factor for RNA polymerase II)
Homo sapiens, ChIP-Atlas target genes

Method: ChIP-seq peaks within 1 kb of the transcription start site, averaged over public experiments; at most 1,000 genes are listed

Genes ranked by mean peak score (65):
- WDR74 (WD repeat domain 74)
- C12orf57 (chromosome 12 open reading frame 57)
- SIRT4 (sirtuin 4)
- POLDIP3 (DNA polymerase delta interacting protein 3)
- MTRNR2L8 (MT-RNR2 like 8 (pseudogene))
- MTRNR2L2 (MT-RNR2 like 2 (pseudogene))
- RGPD2 (RANBP2 like and GRIP domain containing 2)
- RGPD1 (RANBP2 like and GRIP domain containing 1)
- BUB3 (BUB3 mitotic checkpoint protein)
- WDPCP (WD repeat containing planar cell polarity effector)
- MDH1 (malate dehydrogenase 1)
- VCPIP1 (valosin containing protein interacting protein 1)
- C8orf44-SGK3 (C8orf44-SGK3 readthrough)
- AP2S1 (adaptor related protein complex 2 subunit sigma 1)
- SEL1L (SEL1L adaptor subunit of SYVN1 ubiquitin ligase)
- BANP (BTG3 associated nuclear protein)
- PRCC (proline rich mitotic checkpoint control factor)
- PHF12 (PHD finger protein 12)
- TMEM216 (transmembrane protein 216)
- WBP2 (WW domain binding protein 2)
- CLPB (ClpB family mitochondrial disaggregase)
- ELOC (elongin C)
- HIKESHI (heat shock protein nuclear import factor hikeshi)
- TTI2 (TELO2 interacting protein 2)
- CXXC1 (CXXC finger protein 1)
- RAB29 (RAB29, member RAS oncogene family)
- NUDCD1 (NudC domain containing 1)
- BTRC (beta-transducin repeat containing E3 ubiquitin protein ligase)
- ZMAT5 (zinc finger matrin-type 5)
- UQCR10 (ubiquinol-cytochrome c reductase, complex III subunit X)
- FEM1A (fem-1 homolog A)
- PARP2 (poly(ADP-ribose) polymerase 2)
- CIC (capicua transcriptional repressor)
- UNK (unk zinc finger)
- IFTAP (intraflagellar transport associated protein)
- MTRNR2L10 (MT-RNR2 like 10 (pseudogene))
- DNAJB4 (DnaJ heat shock protein family (Hsp40) member B4)
- INTS9 (integrator complex subunit 9)
- HMBOX1 (homeobox containing 1)
- SLX4IP (SLX4 interacting protein)
- GTF2H4 (general transcription factor IIH subunit 4)
- BOD1 (biorientation of chromosomes in cell division 1)
- PHB1 (prohibitin 1)
- MTRNR2L9 (MT-RNR2 like 9 (pseudogene))
- METTL3 (methyltransferase 3, N6-adenosine-methyltransferase complex catalytic subunit)
- SLMAP (sarcolemma associated protein)
- PAFAH2 (platelet activating factor acetylhydrolase 2)
- SUFU (SUFU negative regulator of hedgehog signaling)
- H4C15 (H4 clustered histone 15)
- H4C14 (H4 clustered histone 14)
- ACTR1A (actin related protein 1A)
- HSPH1 (heat shock protein family H (Hsp110) member 1)
- VIPAS39 (VPS33B interacting protein, apical-basolateral polarity regulator, spe-39 homolog)
- SMPD3 (sphingomyelin phosphodiesterase 3)
- AHSA1 (activator of HSP90 ATPase activity 1)
- NMT1 (N-myristoyltransferase 1)
- DCAKD (dephospho-CoA kinase domain containing)
- MMACHC (metabolism of cobalamin associated C)
- CCDC163 (CCDC163 homolog)
- CCDC174 (coiled-coil domain containing 174)
- ZNF484 (zinc finger protein 484)
- LARS1 (leucyl-tRNA synthetase 1)
- PSMB5 (proteasome 20S subunit beta 5)
- CALCOCO1 (calcium binding and coiled-coil domain 1)
- GPR137 (G protein-coupled receptor 137)
